Disease: generalized epilepsy with febrile seizures plus 10
Species: Xenopus tropicalis
Database: Alliance of Genome Resources disease annotations
Description: A generalized epilepsy with febrile seizures plus that has material basis in heterozygous mutation in HCN1 on chromosome 5p12.
Identifier: DOID:0111296
Synonyms: GEFS+10; GEFS+, type 10; GEFSP10; generalised epilepsy with febrile seizures plus 10; generalised epilepsy with febrile seizures plus type 10; generalized epilepsy with febrile seizures plus, type 10
Parent terms: is a generalized epilepsy with febrile seizures plus
Evidence codes: IEA electronic annotation

Associated genes (1):
- hcn1 (hyperpolarization activated cyclic nucleotide gated potassium channel 1): implicated via orthology, IEA based on HCN1 (Hsa)
